Abnormality of globe size
Homo sapiens, Human Phenotype Ontology gene annotations

An abnormality in the size of the ocular globe (eyeball).

Identifier: HP:0100887
Synonyms: Abnormality of eyeball size; Eye size difference
Parent terms: is a Abnormal eye morphology
Child terms with annotated genes: Anophthalmia (73); Microphthalmia (308); Abnormally large globe (49)
Further genes annotated only to more specific terms: 346

Genes with this phenotype in their diseases (1):
- MSTO1 (misato mitochondrial distribution and morphology regulator 1): Mitochondrial myopathy-cerebellar ataxia-pigmentary retinopathy syndrome (ORPHA:502423, frequent)
